# PD226383

Organism: Homo sapiens
Source: Probes & Drugs

Targets (9):
- ALDH1A1 (aldehyde dehydrogenase 1 family member A1): biochemical pActivity 5.65
- AMPC: biochemical pActivity 6.05
- CYP1A2 (cytochrome P450 family 1 subfamily A member 2): biochemical pActivity 5.75
- CYP2C19 (cytochrome P450 family 2 subfamily C member 19): biochemical pActivity 6.6
- CYP2C9 (cytochrome P450 family 2 subfamily C member 9): biochemical pActivity 5.8
- CYP2D6 (cytochrome P450 family 2 subfamily D member 6 (gene/pseudogene)): biochemical pActivity 4.8
- CYP3A4 (cytochrome P450 family 3 subfamily A member 4): biochemical pActivity 6.4
- HPGD (15-hydroxyprostaglandin dehydrogenase): biochemical pActivity 4.6
- IMPA1 (inositol monophosphatase 1): biochemical pActivity 6.5
